respiratory syncytial virus infectious disease
Homo sapiens, Alliance of Genome Resources disease annotations

A viral infectious disease that results in infection located in upper respiratory tract or located in lower respiratory tract, has material basis in Human respiratory syncytial virus (Orthopneumovirus hominis), which is transmitted by droplet spread of nasal secretions from an infected person while coughing or sneezing, or transmitted by contaminated fomites. The infection has symptom runny nose, has symptom fever, has symptom cough, has symptom wheezing, and has symptom respiratory distress.

Identifier: DOID:1273
Synonyms: respiratory syncytial virus; respiratory syncytial virus infection; RSV; RSV infection; RSV infectious disease
Parent terms: is a Pneumovirus Infections; is a Respiratory Tract Infections; is a viral infectious disease
Evidence codes: IAGP association of genotype and phenotype; IDA direct assay; IEA electronic annotation; IEP expression pattern; IGI genetic interaction

Associated genes (34):
- ACE2 (angiotensin converting enzyme 2): implicated, IDA PMID:26813885
- CCL17 (C-C motif chemokine ligand 17): marker, IEP PMID:17641031
- CCR5 (C-C motif chemokine receptor 5): marker, IEP PMID:18439876 | implicated, IAGP PMID:12964123
- CD28 (CD28 molecule): marker, IEP PMID:18056387
- CXCL8 (C-X-C motif chemokine ligand 8): marker, IEP PMID:29325581
- GC (GC vitamin D binding protein): implicated, IAGP PMID:24447085
- HLA-G (major histocompatibility complex, class I, G): marker, IEP PMID:10706505
- ICAM1 (intercellular adhesion molecule 1): marker, IEP PMID:20209309
- IFNG (interferon gamma): marker, IEP PMID:19352211
- IL10 (interleukin 10): marker, IEP PMID:20209309
- IL17A (interleukin 17A): marker, IEP PMID:19738511
- IL18 (interleukin 18): implicated, IAGP PMID:18043444
- IL5RA (interleukin 5 receptor subunit alpha): marker, IEP PMID:16734609
- IL6 (interleukin 6): marker, IEP PMID:20622030; IEP PMID:19352211
- IL9 (interleukin 9): implicated, IAGP PMID:20503287
- IRF1 (interferon regulatory factor 1): marker via orthology, IEA based on Irf1 (Rno)
- MARCO (macrophage receptor with collagenous structure): implicated, IGI PMID:32740454
- MICA (MHC class I polypeptide-related sequence A): implicated, IAGP PMID:28925058
- MX1 (MX dynamin like GTPase 1): implicated, IGI PMID:32740454
- NGF (nerve growth factor): marker via orthology, IEA based on Ngf (Rno)
- NGFR (nerve growth factor receptor): marker via orthology, IEA based on Ngfr (Rno)
- NOS2 (nitric oxide synthase 2): marker via orthology, IEA based on Nos2 (Rno)
- PDCD1 (programmed cell death 1): marker, IEP PMID:25465101
- RSAD2 (radical S-adenosyl methionine domain containing 2): implicated, IDA PMID:23018837
- SFTPA1 (surfactant protein A1): marker, IEP PMID:10194154 | implicated, IAGP PMID:19287351
- SFTPB (surfactant protein B): implicated, IAGP PMID:17498296 | marker, IEP PMID:10194154
- SFTPC (surfactant protein C): implicated, IAGP PMID:17121584
- SFTPD (surfactant protein D): marker, IEP PMID:10194154 | implicated, IAGP PMID:19287351
- TAC1 (tachykinin precursor 1): marker via orthology, IEA based on Tac1 (Rno)
- TACR1 (tachykinin receptor 1): marker via orthology, IEA based on Tacr1 (Rno)
- TLR4 (toll like receptor 4): implicated, IAGP PMID:17709532; IAGP PMID:17264400
- TLR7 (toll like receptor 7): marker, IEP PMID:19386802
- TLR8 (toll like receptor 8): implicated, IGI PMID:32740454 | marker, IEP PMID:19386802
- TSLP (thymic stromal lymphopoietin): marker, IEP PMID:28471975

Shown not to apply (1):
- TLR4 : not implicated, IAGP PMID:17449325
